Organism: Homo sapiens
Source: miRecords validated targets

Validated targets (2):
- DNAJB11 (DnaJ heat shock protein family (Hsp40) member B11): PMID 17637574
- SFPQ (splicing factor proline and glutamine rich): PMID 17637574

microRNA: miR-29b
